# mitotic sister chromatid biorientation

Organism: Homo sapiens
Source: Gene Ontology annotations
Aspect: biological process
Evidence codes: IDA direct assay; IMP mutant phenotype

The mitotic cell cycle process in which sister chromatids establish stable, end-on attachments to the plus ends of microtubules emanating from opposite spindle poles, oriented such that separation can proceed. This is the final step in metaphase plate congression.

Genes annotated directly (2):
- AURKB (aurora kinase B): involved in, IDA PMID:22371557
- BOD1 (biorientation of chromosomes in cell division 1): involved in, IMP PMID:17938248; IMP PMID:24157919

Identifier: GO:1990758
Parent terms: is a sister chromatid biorientation; is a attachment of mitotic spindle microtubules to kinetochore
